Gene list: ventral telencephalon
Species: Danio rerio
Database: FishEnrichr library Phenotype GeneRIF Predicted zscore
Set type: genes predicted for the term from their co-expression with genes already linked to it

Genes (63):
- zic3 (zic family member 3 heterotaxy 1 (odd-paired homolog, Drosophila))
- aicda (activation induced cytidine deaminase)
- ldb2a (LIM domain binding 2a)
- tafazzin (tafazzin, phospholipid-lysophospholipid transacylase)
- hsp70.3 (heat shock cognate 70-kd protein, tandem duplicate 3)
- gdnfa (glial cell derived neurotrophic factor a)
- nphs1 (NPHS1 adhesion molecule, nephrin)
- kcnip3b (potassium voltage-gated channel interacting protein 3b)
- sim1a (SIM bHLH transcription factor 1a)
- smad9 (SMAD family member 9)
- pcdh15a (protocadherin-related 15a)
- clcn2b (chloride voltage-gated channel 2b)
- draxina (dorsal inhibitory axon guidance protein a)
- sox6 (SRY-box transcription factor 6)
- jag1b (jagged canonical Notch ligand 1b)
- fbln1 (fibulin 1)
- mmp11a (matrix metallopeptidase 11a)
- cnr1 (cannabinoid receptor 1)
- hsp90aa1.2 (heat shock protein 90 alpha family class A member 1, tandem duplicate 2)
- galr2b (galanin receptor 2b)
- tgfb1a (transforming growth factor, beta 1a)
- tnni1a (troponin I type 1a (skeletal, slow))
- sox17 (SRY-box transcription factor 17)
- vap (vascular associated protein)
- fosab (Fos proto-oncogene, AP-1 transcription factor subunit b)
- rxfp1 (relaxin family peptide receptor 1)
- scube1 (signal peptide, CUB domain, EGF-like 1)
- mef2cb (myocyte enhancer factor 2cb)
- smad3a (SMAD family member 3a)
- prdm1a (PR domain containing 1a, with ZNF domain)
- mul2 (mitochondrial E3 ubiquitin protein ligase 2)
- fgfrl1b (fibroblast growth factor receptor like 1b)
- tgfbi (transforming growth factor, beta-induced)
- celf2 (cugbp, Elav-like family member 2)
- nr4a3 (nuclear receptor subfamily 4, group A, member 3)
- smad7 (SMAD family member 7)
- neurog3 (neurogenin 3)
- and2 (actinodin2)
- abrab (actin binding Rho activating protein b)
- gpr151 (G protein-coupled receptor 151)
- slit1a (slit homolog 1a (Drosophila))
- tll1 (tolloid-like 1)
- msi2b (musashi RNA-binding protein 2b)
- msc (musculin (activated B-cell factor-1))
- fgf1a (fibroblast growth factor 1a)
- p2rx3a (purinergic receptor P2X, ligand-gated ion channel, 3a)
- hes1 (hes family bHLH transcription factor 1)
- runx2a (RUNX family transcription factor 2a)
- emx3 (empty spiracles homeobox 3)
- mtf1 (metal-regulatory transcription factor 1)
- adora2aa (adenosine A2a receptor a)
- ghsra (growth hormone secretagogue receptor a)
- ifng1r (interferon gamma related)
- fosl2 (FOS like 2, AP-1 transcription factor subunit)
- fgf23 (fibroblast growth factor 23)
- pdcd4b (programmed cell death 4b)
- egfra (epidermal growth factor receptor a (erythroblastic leukemia viral (v-erb-b) oncogene homolog, avian))
- npas4l (neuronal PAS domain protein 4 like)
- avpr1ab (arginine vasopressin receptor 1Ab)
- nr5a1a (nuclear receptor subfamily 5, group A, member 1a)
- fgf5 (fibroblast growth factor 5)
- pth4 (parathyroid hormone 4)
- cyp19a1a (cytochrome P450 family 19 subfamily A member 1a)
